Organism: Rattus norvegicus
Source: Rat Genome Database disease ontology annotations
Evidence codes: ISO sequence orthology

Genes annotated directly (1):
- Sord (sorbitol dehydrogenase): ISO from OMIM; ISO from ClinVar PMID:25741868

Disease: autosomal recessive distal hereditary motor neuronopathy 8
An autosomal recessive distal hereditary motor neuronopathy characterized by onset of distal muscle weakness mainly affecting the lower limbs and resulting in difficulty walking and that has material basis in homozygous or compound heterozygous mutation in the SORD gene on chromosome 15q21.
Identifier: DOID:0081427
Synonyms: distal hereditary motor neuropathy, autosomal recessive 8; HMNR8; sorbitol dehydrogenase deficiency; sorbitol dehydrogenase deficiency with peripheral neuropathy; SORDD
Parent terms: is a autosomal recessive distal hereditary motor neuronopathy; is a Inherited Peripheral Neuropathy
